GMP binding (GO:0019002)
Rattus norvegicus, miEAA, GO Annotations indirect mature

microRNAs (1):
rno-let-7a-5p
